Organism: Homo sapiens
Source: Enrichr library ARCHS4 TFs Coexp
Set type: genes whose expression correlates most with the named gene across public RNA-seq samples
Resource: http://amp.pharm.mssm.edu/archs4

Genes (299):
NEXN, MACF1, ACTN2, PAK3, HSPB3, RPL17P40, ZNF91, NFIA, ZNF214, CDH6, PCLO, PRSS45P, FABP3, FHOD3, SOX11, OSGEP, LPP, NKX2-5, RYR2, PTPRG, KIAA1549, FAM219B, UNC5D, PLN, NFASC,
SCN5A, RPL17P19, ZNF347, SLC22A23, SLC26A4, RBFOX2, MYOCD, MYOM1, FARP1, GNAZ, SPHKAP, TCF4, CACNA1C, NOP56P2, MKRN3, NCAM1, NEBL, ARB2A, XIRP1, MAGI2, GTF2IP7, SLC27A6, CSMD3, SLC8A1, TTLL1,
TBX20, DLG2, DAAM1, SGCB, SYT16, LDB3, HSPB7, FAXC, BAZ2B, MYH6, GPR161, MTUS2, ARHGEF9, B3GALT2, CCDC141, MXRA7, ZNF382, KIF1B, RUFY3, ACTG1P22, CSDC2, MYH7B, FILIP1, CASQ2, ALPK3,
MYOZ2, TULP4, PTPN21, TNNC1, UBE2Q2P2, RBM24, ATRX, ASXL3, CLVS1, ZNF462, AKAP9, SYNPO2L, MYLK3, LRRC10, ABCA9, AC002429.5, ALPK2, PRSS44P, TTC3, TENM4, IYD, PTPRD, SORBS1, RCAN2, ZNF471,
PPARGC1A, MYO18B, EPHA7, SLC4A3, CACNA2D1, RASGEF1B, DGKI, MYL3, TNNI3, RIMKLB, SLC25A4, SRGAP1, ANK3, PABPC1P11, LMOD2, SNAP91, AL365181.1, KIF21A, PALM2AKAP2, FRYL, DENND5B, TUBA1A, ETNK1, ADCY5, NAV1,
IFT88, KIAA0232, ZNF532, SHANK2, SLC25A12, EFR3B, DCHS2, LCTL, ELAVL4, RNF207, TACC2, MAGI1, AKT3, KIF3A, TANC2, HRC, RP11-415I12.2, CADPS, CAPRIN2, SRSF6, SETBP1, DAMA-236L13.19, ACTC1, RP11-556O9.3, GNG4,
ITSN1, CORIN, MYT1L, DST, FRMD4A, AKAP6, SRGAP3, TNNI3K, RPGRIP1L, PRKAA2, STOX2, HMBOX1, CDK5R1, PTPRM, CTNNA3, SSTR2, ZNF704, ENAH, PSD3, IPO5P1, PKP2, UFSP2, RP11-201O14.2, TRIM2, CDC42BPA,
DPYSL4, PAM, FZD3, NTRK3, LRRC49, PLXNA2, SMYD1, LONRF2, MYH10, NFIB, WNK3, LAMA2, THAP12P9, MYH7, COX7A2P1, PGAP1, CADM1, SIPA1L2, MPDZ, MMP15, MYEF2, INTU, KIDINS220, PGM5, MID1,
ZNF737, HDX, POPDC1, PDE4DIP, NREP, FHL2, NUDT3, NOS1AP, DPYSL2, AMER2, RBM20, DCC, CSRNP2, ZNF443, CRIP2, POPDC2, ANK2, ABI2, RP11-203I2.2, MPP2, ZNF284, MLIP, KLHL7, KIF26B, PLEKHA7,
WNK2, LONP2, FOXG1, PDE10A, ENDOV, KCNH7, RASAL2, PPP2R3A, BEX1, PRSS42P, CSRP3, CAP2, ROBO2, CDK19, ZKSCAN1, GJA3, EFHC1, NPPA, CDIN1, ZSCAN30, ST18, WDFY3, MAP1B, TIAM2, KCNQ3,
KALRN, LRRC7, UNC45B, TOM1L2, DPYSL5, MAP2, TECRL, MAP3K13, PDE3A, CHD7, PALLD, ADPRHL1, RIMKLBP1, COL11A1, RALGPS1, PCDHA10, MLLT11, MYL4, HCN1, MAPK10, NPY6RP, ST6GAL2, CDH2, STYXL2, SLC22A25,
PXYLP1, EPHA3, FITM2, YPEL1, PPP1R9A, FAM13C, CSPG4P12, ANKRD1, TCAF1, TNNT2, RP11-386G11.11, MYL7, AUTS2, MYZAP, ST8SIA2, NHS, XPR1, ARHGAP21, ZNF781, DMD, MYL2, MYOM2, LARGE1, PDLIM5

Gene set: SORBS2 human tf ARCHS4 coexpression
